Organism: Macaca mulatta
Source: Gene Ontology annotations
Aspect: molecular function
Evidence codes: IEA electronic annotation

Genes annotated directly (3):
- LPCAT4 (lysophosphatidylcholine acyltransferase 4): enables, IEA
- MBOAT2: enables, IEA
- LPCAT3 (lysophosphatidylcholine acyltransferase 3): enables, IEA

GO term: 1-acylglycerophosphoethanolamine O-acyltransferase activity
Catalysis of the reaction: a 1-acyl-sn-glycero-3-phosphoethanolamine + an acyl-CoA = a 1,2-diacyl-sn-glycero-3-phosphoethanolamine + CoA.
Identifier: GO:0106262
Parent terms: is a acyltransferase activity, transferring groups other than amino-acyl groups
